# congenital myopathy 8

Organism: Homo sapiens
Source: Alliance of Genome Resources disease annotations
Evidence codes: IAGP association of genotype and phenotype

A congenital myopathy that is characterized by hypotonia and delayed motor development apparent from infancy or childhood, resulting in difficulties walking or loss of ambulation within the first few decades and that has material basis in heterozygous mutation in the ACTN2 gene on chromosome 1q43. Heterozygous mutation in the ACTN2 gene can also cause distal myopathy-6 (MPD6), which shows later onset and is less severe.

Associated genes (1):
- ACTN2 (actinin alpha 2): implicated, IAGP

Identifier: DOID:0081342
Synonyms: CMYO8; CMYP8; Congenital Myopathy with Structured Cores and Z-Line Abnormalities; MSCD; MULTIPLE STRUCTURED CORE DISEASE; MYOCOZ
Parent terms: is a autosomal dominant disease; is a congenital myopathy
